GO term: lipase binding
Species: Rattus norvegicus
Database: Gene Ontology annotations
Description: Binding to a lipase.
Identifier: GO:0035473
Parent terms: is a enzyme binding
Aspect: molecular function
Evidence codes: IBA biological aspect of ancestor; IEA electronic annotation; IPI physical interaction; ISO sequence orthology

Genes annotated directly (6):
- Angptl3 (angiopoietin-like 3): enables, IEA; ISO
- Angptl4 (angiopoietin-like 4): enables, IEA; ISO
- Clps (colipase): enables, IEA
- ENSRNOG00000070329: enables, IEA
- Lrpap1 (LDL receptor related protein associated protein 1): enables, IPI with RGD:10876 PMID:16517593; IBA
- Plin5 (perilipin 5): enables, IPI with Pnpla2 PMID:23408028; IPI with Pnpla2 PMID:24303154; IPI with Lipe PMID:24303154; IEA; 1 more

Genes annotated directly: enables, ISO (5):
- Apob (apolipoprotein B)
- Apoh (apolipoprotein H)
- Gpihbp1 (glycosylphosphatidylinositol anchored high density lipoprotein binding protein 1)
- Apoa5 (apolipoprotein A5)
- Faf2 (Fas associated factor family member 2)
